# MOLP2 HAEMATOPOIETIC AND LYMPHOID TISSUE

Organism: Homo sapiens
Source: Enrichr library Cancer Cell Line Encyclopedia
Set type: genes highly expressed in a cancer cell line relative to other lines
Resource: https://portals.broadinstitute.org/ccle/home

Genes (457):
DEFB126, AKAP19, PLA2G2D, ZC2HC1B, CLDN18, ZPR1, B4GALT3, KLRF1, C6orf89, FILIP1, SMCR8, TOP6BL, LYPD4, PRR5, SAMD10, PAGE4, LOC401321, HBE1, IGHD, LOC441461, UBE2G1, TUBGCP6, LOC100147773, HCRT, BSN-DT,
LOC100288432, PLA2G5, BIN2, FSTL5, LOC100506851, ACTL8, CD48, CXXC4, RASGRP1, AMPD1, ADAM22, MAN2B1, CARMIL1, KCNA3, ARMC12, ERVW-1, LOC100272217, LOC100507424, CPA5, LOC100507563, SHISA8, CYP27B1, SSR4, EIF1AD, FCRL5,
DPEP2, NUDT9P1, CDK17, LMNTD2, MOGS, GUSBP11, MYH6, WDR49, PGGHG, IRF4, KISS1R, TNN, NEB, FLJ39582, LOC100507006, SLAMF6, CASP10, DSCAM, FGD2, CPNE6, GRM3, SPACA3, BTLA, LOC100130964, SLC13A4,
FICD, PREB, ISCU, SWT1, HPX, ANKRD36BP2, NAMPT, HSD17B8, DUSP13B, LY6G5C, UBD, R3HDM4, ZNF318, PDCD4, CDNF, TREML2, EPHA10, LINC00173, LOC440028, P2RY10, RASGRP3, ITGAM, RHOQ, WDR46, SPAG6,
SIGLEC7, TMEM140, PAK5, TBC1D17, APBA3, VSIG1, PPP4R3C, RPH3A, GPRC5D, P2RX7, TSKS, LOC100507360, HCG18, PGBD4, PNOC, COL4A3, ZNF662, RIC3, FNDC3A, IL23R, JSRP1, CCR10, EVI2B, ERC2-IT1, SLC28A3,
RAB30, CIAO1, CCDC30, LOC100505554, MAGEB2, CNBD1, PPM1M, CREB3L2, FCRLA, NXPE3, IFNAR1, PLXNC1, GNG7, HYKK, F13A1, CALML4, LOC339975, PIM2, CECR3, SDK2, CX3CR1, CFAP47, ANKRD16, RWDD2A, SHISAL2A,
EZH1, LOC284561, LOC100506686, SVOP, CBX3P2, TP53INP1, HEXA-AS1, SPCS2, ASTN1, MAP3K1, BBIP1, LOC100129196, CC2D2B, SIGLEC9, ACSS1, TEX101, TRIB1, SERP1, KCNN3, RING1, FMO3, ILRUN, SERPINI2, TSHZ2, LOC255411,
COL9A2, EML6, ZBTB32, LOC728175, TIMM10B, PAQR6, GDF10, DLEC1, TRIM39, SPEF2, TENT5C, ERMN, AOC3, LYG2, NLRP5, NPIPB15, HERPUD1, SACS-AS1, PPP1R11, SLITRK1, SLC6A1, SMAP2, LOC145783, HLA-DQA1, SPCS1,
PFDN6, MAGEC3, OPN5, LOC100130872, TBC1D9, MIXL1, SEL1L, DOCK8-AS1, SAG, BMP8B, LOC100505622, NLRP1, KLHDC7B, A1BG, HLA-DOB, CCDC42, LOC100049716, ACTN3, ATP13A1, RAB36, FOXP2, TTC7A, CSF2RB, IFT20, CUL7,
POU2AF1, MNX1-AS1, BET1L, NFE2L1, LOC284749, PABPC4, SCAND2P, TNFRSF17, LUZP4, FBLN2, CTDNEP1, LOC100287177, LOC283143, LOC100306951, FBXL13, FAM209A, WDR11, ARMC2, SLC25A42, CPNE5, DEF6, MST1, CASP3, ERC2, LOC283867,
BCL2, CLEC2D, LOC100130855, TXNDC11, BSND, HRC, ICAM4, ASXL2, FHAD1, CD177, IGF1, TDRD5, MLIP, ABCB9, CLN6, SLCO5A1, LOC100506107, NLRP11, DERL3, LTK, ZNF275, TMEM119, TRAPPC11, PELI1, TXLNB,
LOC285286, ZBTB9, LOC100506546, PCDH12, C2orf76, SP140, SIRT3, LOC100506319, KLF2, SLAMF7, C2, ZNF324B, SELPLG, ANKRD45, DNAJC4, PRDM1, PKHD1, SKAP1, OR51B4, HTR3C, RXRB, RAB37, ALDOB, CCL4, CCDC110,
PDIA2, KCNK15, MAGEB1, CFAP54, LDLRAP1, ODAD3, LAX1, LINC00427, FLJ25758, ABCG5, DNAJB9, TBCC, SCNN1B, PPARA, TDRG1, BTAF1, CUTA, SAMD3, PLEK, ACVR1C, CES5A, GVINP1, CEP128, LOC155060, SEPTIN1,
LOC100505760, CBX7, USP28, PBXIP1, MROH8, MAGEC1, FOXR1, BMF, SEC16B, FOXR2, JCHAIN, FCGR2B, GABRG1, S1PR4, HCG4B, MIS12, MRGPRX2, ANKRD34C, DERL2, MIAT, INPP5K, TRIM69, ERLEC1, ERN1, XRRA1,
ZBP1, SPCS3, BMP6, FBH1, UBXN4, ABHD1, KLHL14, ARSG, UBE2J1, MGC16075, IGLL3P, DAXX, CHST4, MINAR1, IGLV5-45, ENAM, RXFP1, BHLHE41, LOC100505635, DENND2C, MCM3AP, PIK3C2A, NEK8, RTBDN, PKHD1L1,
LOC728537, LARP1B, SLCO1B1, DXO, CYTIP, AVPR1A, BEST4, CD300C, XKR6, TMEM52, MIOX, SYVN1, DRC9, CLECL1, SIRAL2, EDEM2, GPSM3, IFNAR2, ISLR, ATP6V1E2, RNPEPL1, ANKRD7, LOC285972, LOC731789, TRAF3,
CCDC32, SNX25, GLB1L3, NELFE, KLK15, ACRBP, CELF6, CFAP96, FBXO40, HCST, GTSE1-DT, MYH7, EIF2AK3, THSD7B, C5AR1, EPCIP-AS1, PM20D1, MYT1L, C2orf81, MEI1, IL25, CATSPERG, MYO15A, HTR2C, PACS1,
ADTRP, CD28, LIPF, ADA2, SND1, CD27, IL5RA, LOC285548, ANKRD26P3, CYP2C8, INPP4A, LOC646762, CUL9, SRPRA, IL12RB1, UBR2, KLC4, SKIC2, LOC145663, TNFRSF11A, LRRC73, LOC100134229, ZZEF1, ODAD1, DQX1,
FLJ41757, UGT2B15, REC114, TRIM27, CLK3, FLJ35390, MZB1
